GO0007223 wnt receptor signaling pathway calcium modulating pathway
Mus musculus, miEAA, miRWalk GO mature

microRNAs (6):
- mmu-miR-184-3p
- mmu-miR-31-5p
- mmu-miR-9-5p
- mmu-miR-16-5p
- mmu-miR-15a-5p
- mmu-miR-297a-5p
